Gene set: MESSA
Species: Homo sapiens
Database: Harmonizome dataset CCLE Cell Line Gene Expression Profiles
Description: disease: uterine sarcoma (Cell Line Ontology, CLO_0007677)
Set type: cell line
Association: gene-cell line associations by differential expression of gene across cell lines
Measurement: gene expression by microarray

High expression (428):
MYOT, EPYC, RERGL, NPY6RP, TMEM213, LOC100507461, SLC30A8, LOC100507480, SLIT2-IT1, RAD51B, KAZALD1, AP4E1, LOC100505784, RARB, SMPX, MROH2A, CRB1, TRPM7, CUTC, PPP1R1C, SLC25A28, FAM110D, BMPR1A, SLC39A8, ZNF326,
LINC01618, MAMSTR, LRRC8D, LINC00330, HCCS, GSG1, MYOC, CDC14C, LYPD4, FSCB, RHOA, STAU2, RPL13AP17, DNM3OS, HEBP1, C1orf54, HTR7P1, IRGC, AMELY, NOS3, RGS3, LHX9, FGFBP3, SOST, ASXL3,
KCNJ16, ENO1, ENTPD7, FLRT3, CNKSR2, PRPH2, SBF2, MROH9, MMP10, ASCC1, P2RX6, AK5, SNAPC2, KAT6B, KERA, ADAM7, MOS, LRFN5, LOC100506371, LBX1, BLOC1S4, NDUFAF1, PPP1R12A, ADAMTSL5, NLGN1,
ARG2, TKT, LIN7B, MLST8, PIGC, SCO1, CYP26A1, IGFN1, RBMS3, PMPCA, RAB3IP, S1PR5, CCDC178, ZNF174, ZIC4, SMTNL2, ID3, OR51B6, LOC100507316, SULT1A1, FBXO36, RIMS4, SPATA20, TRAV12-2, CBX8,
LYG2, LOC286370, PYGM, SLITRK5, RDH10, SH3BGR, PKD1L1-AS1, SPAG7, ANKRD34A, EYA4, AKAP5, MPDZ, USP9X, CHMP1B, PDGFC, SSBP4, LINC00901, SEBOX, FBXL12, METTL13, HEXIM1, CYP2A13, MMRN2, TEX19, RWDD2B,
COX15, DBP, PALM3, NOL6, PPP3CA-DT, XRCC1, CBLB, SARDH, LRFN1, SMAD6, APOF, SRD5A2, DEFB125, SNRNP70, ADRA2C, SIGLEC11, EIF4E2, KCNJ2, SLIT2, FCHO1, C19orf81, ISYNA1, KLHL3, PRKAG1, PKDREJ,
FIZ1, DNAAF4, CDR1, TIMM29, NLN, NYAP2, RLN3, CASP9, SPAG16, CCRL2, TAS1R2, DAOA, GLRB, GPR20, BATF2, PABPC4L, PRX, VPS39, PTGER4, POFUT3, H2BC1, BDH2, ZNF629, CPA1, NAB2,
CCR1, ADAM21, TMEM9, PCGEM1, ZMYM3, TSGA13, GYS1, TP53BP1, ZFHX3, GRIK1-AS1, GYG1, PLA2G3, LAMC3, SALL4, AQP4-AS1, SCAF11, SERTAD1, PPP3CA, DHODH, HPS3, KCNH3, CALML6, NME4, COQ8B, CCT2,
RAB18, LOC100507054, OR8B8, SCP2D1, NR2F1, VIPAS39, EPHX1, DUSP13B, G6PC1, GABRA2, ZNF280A, HOXC8, PARS2, HSD17B14, TPGS1, MOBP, PPFIA3, HSD11B1L, LTF, PLEKHF1, KNDC1, PSMD7, FXYD1, CCDC102A, BARX1,
LIN28A, GPD1L, PTPRR, ASMTL, SKIDA1, C19orf53, OGFOD1, KIF25-AS1, TNFSF9, HRC, KCNJ2-AS1, RASL10A, DMRTA2, TBX6, GP5, NFYB, SLC30A4, PLD3, FLT4, CACNA1G, ABI2, ZNF425, BLVRB, NRG1, PKD1L1,
HEXIM2, CNBD1, DCN, LMF1, LOC100506469, SLC17A7, CCDC184, BCL7C, MBTPS2, GTF2F1, MYL5, LDB3, PRDM11, EPOR, PRICKLE3, MAP3K12, HSPB2, ALDH1A1, NFIB, ZBTB20-AS1, PES1, CDC42EP5, CFHR2, RNPS1, MRM3,
CA11, TYRP1, MRO, ABCC2, PAFAH1B2, OPRM1, RPL37A, PTCH1, XPNPEP3, C8A, OXLD1, ADPRHL1, TMEM59L, NPAS1, ZNF467, LOC151484, FGD1, MEIS2, DNAJB12, PRDM7, DNAH9, CPB1, EWSAT1, NANOS2, SIDT2,
FAM13B, OXA1L, CCR10, MIR99AHG, HABP4, PRRT1, PIK3C2G, RPP14, TRAV40, SUN5, NIPSNAP1, BEST3, PLTP, RARG, TXNRD1, CPT1C, GNAL, SLC17A8, CSN1S1, AKR1C4, LRRC27, KCNMB4, PGP, TSPYL2, GLUD2,
RGS9BP, PLCD4, LILRP2, LOC100507506, ADCY8, MARCHF10, FKTN, SPOCK3, SOX8, ATP6V0A4, ZCCHC3, APC2, LORICRIN, CAMK2D, SMARCD3, MIR1915HG, NUMBL, FER1L5, GLT8D2, KLHDC8B, TRAJ28, SUOX, PDHB, GRIN2C, TECTA,
CUL7, BOC, PRSS35, SOSTDC1, DLX4, CCDC8, ROGDI, FRS2, DNAJB7, FOXL2, LOC100506558, SNCG, TRAV12-1, TECTB, VPS13D, CYSLTR2, LOC100507443, FNDC3A, DUS2, FANCC, NANOS3, PRPH, CYP8B1, CD207, C11orf16,
EIF1AX, PRKACA, ZDHHC8BP, PHOSPHO1, NIPA1, LRRC8C, MED11, GTF2E1, C5AR1, TCTN3, FBXW9, SLC27A5, C20orf96, HOXB13, ISL1, ELOF1, SEPTIN2, TET1, WDR82, PYCR3, GSR, MAPK8IP1, DYNC2H1, DIAPH2, TTC9C,
PRND, KRTAP8-1, CELA2A, OR2W1, CDH15, NQO2, PCDHGB7, AHCYL1, ZNF18, FRMD1, KCNJ4, NR6A1, LOC100506236, RD3, MID1, BBC3, PDE4B, DUSP9, SLIRP-OT1, AKR1C1, SIGMAR1, PIGK, CSDC2, PBX2, PGD,
TBKBP1, NOTCH3, SIX5

Low expression (168):
ACP2, GALNT7, RASL12, ARID1B, MYD88, RGS11, EBP, TMX4, STPG2, LOC100505782, ZNF232, SNX31, LHFPL5, RALA, CAPZA2, RASGEF1C, PDLIM1, EBAG9, APOD, STAMBPL1, MACIR, ASGR2, MKKS, CRYBG3, ZPBP,
ZNF397, C2CD4B, CYB5R4, HLA-A, NEMP2, TRAV12-3, NUP42, HERPUD2, DEGS2, PLEKHA2, SDC4, B3GAT1-DT, MTLN, SLC19A2, SLX4IP, DGCR5, C1GALT1, CYP2R1, ZNF783, KBTBD2, ZNF488, ZNF556, HJV, SCGB2A1, WFDC8,
LRRC25, LIN7C, OSBPL9, HBS1L, NLRP10, CBX3, CCNDBP1, NDUFA5, BRPF3, MSANTD4, PRSS27, SMURF2, WIPI2, HCG4, CD55, ASCL2, CCDC149, CASD1, PHKA1-AS1, FILIP1L, LOC100422737, RINT1, L3MBTL3, FERMT3, SIGLEC16,
SAYSD1, CHCHD7, AFTPH, INPP1, TTC16, ZNF302, APOA2, SUMO4, PAM, UHMK1, CDK13, KMT2E, POT1, TVP23A, PTP4A1, BMP2K, PM20D2, P2RY13, CUX1, CYCS, CCT6A, HDHD3, DKFZP586I1420, ING3, PAQR3,
PEBP4, MAP3K1, IGF2BP2, ZDHHC2, SQOR, ESAM, CNDP1, USP53, DENND11, IFI44L, CHML, SESTD1, ENPP1, DNAJC5, OPN3, ZNF22, BTC, PDLIM5, TINAG, NHSL1, NLK, RICTOR, TPBG, RP9, SENP6,
L3MBTL1, PTCHD1, CEP43, CMTM1, PSMB8, GPR143, HUS1, EPS8, DPY19L2P3, NKAIN3, LINC01553, BLID, LOC653739, FCRL3, DERL1, PHIP, NT5DC1, MAP3K5, ZIC3, MAP3K11, RNF141, LYRM2, FAM241A, FBLL1, TNFSF13B,
SAP30, CYP2U1, HSP90AA1, CCDC102B, RIOX1, NABP1, CCM2, TENT5D, ATP8B3, OTP, LMBRD1, KRT36, MYH7B, KRT16, SLC37A2, CYP4V2, LINC00445, MFSD6
